Organism: Macaca mulatta
Source: Gene Ontology annotations
Aspect: molecular function
Evidence codes: IBA biological aspect of ancestor; IEA electronic annotation

Genes annotated directly (1):
- DOHH: enables, IBA; IEA

GO term: deoxyhypusine monooxygenase activity
Catalysis of the reaction: protein N6-(4-aminobutyl)-L-lysine + donor-H2 + O2 = protein N6-((R)-4-amino-2-hydroxybutyl)-L-lysine + acceptor + H2O.
Identifier: GO:0019135
Synonyms: deoxyhypusine hydroxylase activity
Parent terms: is a monooxygenase activity; is a oxidoreductase activity, acting on paired donors, with incorporation or reduction of molecular oxygen; is a catalytic activity, acting on a protein
